Organism: Mus musculus
Source: miEAA, GO Annotations indirect mature

microRNAs (4):
mmu-miR-21a-3p mmu-miR-34a-5p mmu-miR-7a-1-3p mmu-miR-7a-2-3p

microRNA set: regulation of norepinephrine uptake (GO:0051621)
